Gene list: TG(20:1(11Z)/22:4(7Z,10Z,13Z,16Z)/22:5(7Z,10Z,13Z,16Z,19Z))
Species: Homo sapiens
Database: Harmonizome dataset HMDB Metabolites of Enzymes
Link: http://www.hmdb.ca/metabolites/HMDB50715
Set type: metabolite
Association: protein-metabolite associations by manual literature curation
Measurement: association by literature curation

Genes (34):
- LIPG (lipase G, endothelial type)
- MOGAT3 (monoacylglycerol O-acyltransferase 3)
- MGLL (monoglyceride lipase)
- PNPLA4 (patatin like domain 4, phospholipase and triacylglycerol lipase)
- PNPLA3 (patatin like domain 3, 1-acylglycerol-3-phosphate O-acyltransferase)
- MTTP (microsomal triglyceride transfer protein)
- APOA4 (apolipoprotein A4)
- LIPC (lipase C, hepatic type)
- CD36 (CD36 molecule (CD36 blood group))
- LIPE (lipase E, hormone sensitive type)
- LIPA (lipase A, lysosomal acid type)
- P4HB (prolyl 4-hydroxylase subunit beta)
- DGAT1 (diacylglycerol O-acyltransferase 1)
- CES1 (carboxylesterase 1)
- DGAT2 (diacylglycerol O-acyltransferase 2)
- APOE (apolipoprotein E)
- CETP (cholesteryl ester transfer protein)
- MOGAT2 (monoacylglycerol O-acyltransferase 2)
- APOA5 (apolipoprotein A5)
- LIPF (lipase F, gastric type)
- PNLIPRP1 (pancreatic lipase related protein 1)
- LPL (lipoprotein lipase)
- APOC3 (apolipoprotein C3)
- PLB1 (phospholipase B1)
- MOGAT1 (monoacylglycerol O-acyltransferase 1)
- CPT2 (carnitine palmitoyltransferase 2)
- SLC27A1 (solute carrier family 27 member 1)
- APOA1 (apolipoprotein A1)
- CPT1A (carnitine palmitoyltransferase 1A)
- APOB (apolipoprotein B)
- PNLIP (pancreatic lipase)
- PNLIPRP2 (pancreatic lipase related protein 2 (gene/pseudogene))
- CEL (carboxyl ester lipase)
- CPT1B (carnitine palmitoyltransferase 1B)
